Organism: Homo sapiens
Source: DSigDB
Evidence: text mining of abstracts

Genes named with it (35):
- ACKR5 (atypical chemokine receptor 5): PMID 19800881, 23290776, 23074226, 19786568, 19723703, 22753704
- EOS (eosinophilia, familial): PMID 22895362, 21649737, 19900430, 20121267, 21238439, 23140315
- SOX3 (SRY-box transcription factor 3): PMID 22515519, 22515519, 23423838, 23423838, 24866405, 24866405
- IL6 (interleukin 6): PMID 21239530, 22677645, 22677645, 23454694, 23139430
- PTK2B (protein tyrosine kinase 2 beta): PMID 21677348, 22315320, 21270262, 25058613, 25058613, 23547262
- PAPSS1 (3'-phosphoadenosine 5'-phosphosulfate synthase 1): PMID 23085009, 23085009, 20520628, 22594559, 21537471, 21163859
- TNF (tumor necrosis factor): PMID 20236926, 20236926, 20587518, 21615590, 24263103, 24263103
- CERS3 (ceramide synthase 3): PMID 22038835, 22038835, 23754960, 19786568, 23549421, 23549421
- CASP3 (caspase 3): PMID 21931796, 21931796, 22579584, 23411472, 22706115, 22532571
- GBA1 (glucosylceramidase beta 1): PMID 23110086, 24078707, 21518770, 21696405, 23216108, 24262790
- CERS5 (ceramide synthase 5): PMID 22144673, 20406683, 20406683, 23290776, 21945810, 23760501
- SMPD2 (sphingomyelin phosphodiesterase 2): PMID 23411472, 21696405, 22187669, 20456020, 21840863, 20934512
- PTPN1 (protein tyrosine phosphatase non-receptor type 1): PMID 22315320, 22315320, 20153289, 23481236, 23481236
- SMPD1 (sphingomyelin phosphodiesterase 1): PMID 24144542, 24678907, 20236926, 20236926, 22884781, 20008476
- BBS9 (Bardet-Biedl syndrome 9): PMID 24144542, 23074226, 24691749, 23563544, 23811568, 22211636
- CERS4 (ceramide synthase 4): PMID 21945810, 22230369, 23538298, 21592087, 23989724, 20940143
- CERS2 (ceramide synthase 2): PMID 22144673, 22231783, 22231783, 20406683, 21945810, 22579584
- MBTPS1 (membrane bound transcription factor peptidase, site 1): PMID 23749868, 22613819, 24977487, 22125676, 20456020, 23298833
- OPTN (optineurin): PMID 23811220, 20112046, 24830603, 22899568, 22710663
- MTR (5-methyltetrahydrofolate-homocysteine methyltransferase): PMID 25050165, 24893707, 22544924, 23145923, 21615590, 22149256
- INSR (insulin receptor): PMID 23969158, 22411022, 22176347, 20153289, 20302640, 23802886
- INS (insulin): PMID 19958841, 21176778, 24936246, 23379555, 24977487, 24214972
- CCL4L2 (C-C motif chemokine ligand 4 like 2): PMID 23074226, 22211636, 22753704, 21173150, 23226203, 24126464
- CYCS (cytochrome c, somatic): PMID 20850412, 20382204, 22706115, 22507982, 23226203, 24953781
- SPTLC1 (serine palmitoyltransferase long chain base subunit 1): PMID 22210926, 23430142, 20709688, 21167294, 21173150, 21794038
- DDR2 (discoidin domain receptor tyrosine kinase 2): PMID 22825649, 23869725, 23024286, 23583924, 24299153, 24266736
- PNPLA3 (patatin like domain 3, 1-acylglycerol-3-phosphate O-acyltransferase): PMID 23238294, 24742988, 23612696, 23663742, 22677645, 23921137
- ATP8A2 (ATPase phospholipid transporting 8A2): PMID 20850412, 22078959, 22706115, 23954554, 23547262, 23152189
- SPTLC2 (serine palmitoyltransferase long chain base subunit 2): PMID 22210926, 22429392, 21696405, 22493506, 22493506, 23430142
- UGCG (UDP-glucose ceramide glucosyltransferase): PMID 22387616, 23230024, 23342165, 24078707, 23362869, 24214972
- ALOX12B (arachidonate 12-lipoxygenase, 12R type): PMID 21558561, 21558561, 22832496, 22832496, 23954555
- GET3 (guided entry of tail-anchored proteins factor 3, ATPase): PMID 21914808, 23267130, 22628619, 22628619, 20628055, 23547262
- ACER2 (alkaline ceramidase 2): PMID 20068046, 20068046, 20089856, 20089856, 20207939, 20628055
- ASAH2 (N-acylsphingosine amidohydrolase 2): PMID 23601004, 22989909, 22187669, 20207939, 20520628, 21457750
- SMPD3 (sphingomyelin phosphodiesterase 3): PMID 23046545, 23046545, 22974251, 23889969, 22532571, 22532571

Compound: N-Stearoyl-D-sphingosine
